# regulation of mRNA stability

Organism: Saccharomyces cerevisiae S288C
Source: Gene Ontology annotations
Aspect: biological process
Evidence codes: IBA biological aspect of ancestor; IEA electronic annotation; IMP mutant phenotype; IPI physical interaction

Any process that modulates the propensity of mRNA molecules to degradation. Includes processes that both stabilize and destabilize mRNAs.

Genes annotated directly (6):
- VTS1 (Vts1p): involved in, IEA
- NAB2 (mRNA-binding protein NAB2): involved in, IMP PMID:17636033; IPI with PUB1 PMID:17636033; IEA; IBA
- PUB1 (Pub1p): involved in, IMP PMID:15964806; IBA
- RMD9 (Rmd9p): involved in, IMP PMID:17194787
- PHO92 (mRNA-binding phosphate metabolism regulator): involved in, IMP PMID:24206186
- DHH1 (DExD/H-box ATP-dependent RNA helicase DHH1): involved in, IEA

Further genes annotated to more specific terms (63):
ASC1, ATP25, CAF130, CAF40, CBT1, CCR4, CDC36, CDC39, DBP2, DCP1, DCP2, DCS1, DCS2, DEF1, EAP1, EDC1, EDC2, EDC3, HEK2, HEL2, IGO1, IGO2, JSN1, LSM1, LSM2,
LSM3, LSM4, LSM5, LSM6, LSM7, MGA2, MOT2, MPT5, MRN1, MTR4, NAB6, NGL1, NGL2, NGL3, NGR1, NOT3, NOT5, PAN2, PAN3, PAP2, PAT1, POP2, PUF2, PUF3, PUF4,
RPB4, RPB7, RPS28A, RPS28B, RRP43, RRP46, RRP6, SUP35, TPA1, TRF5, WHI3, WHI4, XRN1

Identifier: GO:0043488
Parent terms: is a regulation of RNA stability; is a regulation of mRNA catabolic process
Child terms with annotated genes: mRNA stabilization (7); mRNA destabilization (55); regulation of nuclear-transcribed mRNA catabolic process, deadenylation-dependent decay (7)
